CTNNBIP1 (Homo sapiens): relations recorded in curated interaction databases

CTNNBIP1 interacts with APC (IntAct/BioGRID/HPRD) [PMID 15327768, 28514442, 33961781]; AR (IntAct) [PMID 21885566]; ATE1 (BioGRID) [PMID 33961781]; BEND5 (IntAct/BioGRID/HPRD) [PMID 16189514]; BPGM (IntAct/BioGRID) [PMID 28514442, 33961781]; CASP4 (IntAct/BioGRID) [PMID 17353931]; CDH5 (IntAct) [PMID 18287330]; CPVL (IntAct/BioGRID) [PMID 17353931]; CTNNA1 (IntAct/BioGRID) [PMID 28514442, 33961781]; CTNNA2 (IntAct/BioGRID/HPRD) [PMID 16325583, 28514442, 33961781]; CTNNA3 (IntAct/BioGRID) [PMID 28514442, 33961781]; CTNNB1 (BIND/IntAct/BioGRID/HPRD) [PMID 10898789, 12408824, 12408825, 15327768, 15893313, 17072306 and 10 more]; CTSA (IntAct/BioGRID) [PMID 17353931]; ELAVL1 (BioGRID) [PMID 19322201]; EMD (HPRD) [PMID 16858403]; GINS4 (IntAct/BioGRID) [PMID 32296183]; GLB1 (IntAct/BioGRID) [PMID 17353931]; GOT2 (IntAct/BioGRID) [PMID 17353931]; INCA1 (IntAct/BioGRID) [PMID 25416956]; JUP (BIND/IntAct/BioGRID/HPRD) [PMID 12408825, 16189514, 17353931, 32296183, 33961781]; KRTAP1-3 (IntAct/BioGRID) [PMID 32296183]; KRTAP10-3 (BioGRID) [PMID 25416956]; KRTAP10-7 (IntAct/BioGRID) [PMID 25416956]; KRTAP5-9 (IntAct/BioGRID) [PMID 32296183]; MSS51 (IntAct/BioGRID) [PMID 32296183].
CTNNBIP1 interacts with NACA4P (IntAct/BioGRID) [PMID 17353931]; NBPF19 (BioGRID) [PMID 32296183]; NOTCH2NLA (BioGRID) [PMID 32296183]; NOTCH2NLC (IntAct) [PMID 32296183]; P4HA3 (IntAct/BioGRID) [PMID 32296183]; PNMA2 (IntAct/BioGRID) [PMID 17353931, 28514442, 33961781]; PPP2R1A (IntAct/BioGRID) [PMID 17353931]; PPP2R2B (BioGRID) [PMID 33961781]; REL (IntAct/BioGRID) [PMID 25416956]; RPA3 (IntAct/BioGRID) [PMID 17353931]; RUVBL2 (BioGRID) [PMID 19433865]; SGK3 (BioGRID) [PMID 33961781]; SPATA24 (IntAct/BioGRID) [PMID 32296183]; SSUH2 (BioGRID) [PMID 33961781]; STX17 (BioGRID) [PMID 33961781]; TK2 (IntAct/BioGRID) [PMID 28514442, 33961781]; USHBP1 (IntAct/BioGRID) [PMID 25416956]; ZRANB1 (BioGRID) [PMID 35944360].
CTNNBIP1 is in a complex with AR (CORUM) [PMID 21885566]; CTNNB1 (CORUM) [PMID 21885566].